# cohesin loader activity

Organism: Candidozyma auris
Source: Gene Ontology annotations
Aspect: molecular function
Evidence codes: IEA electronic annotation

Facilitating a conformational change to load a cohesin complex around sister chromatids.

Genes annotated directly (1):
- B9J08_000628: enables, IEA

Identifier: GO:0061775
Synonyms: cohesin loading activity
Parent terms: is a catalytic activity, acting on DNA
